Mouse 306 L5 NP CTX
Mus musculus, Enrichr library Allen Brain Atlas 10x scRNA 2021

Set type: marker genes of a cell type
Resource: https://portal.brain-map.org/

Up-regulated or higher (13):
- Unc13b (unc-13 homolog B)
- Plcxd2 (phosphatidylinositol-specific phospholipase C, X domain containing 2)
- Chrm2 (cholinergic receptor, muscarinic 2, cardiac)
- Tbc1d23 (TBC1 domain family, member 23)
- Slit1 (slit guidance ligand 1)
- Trpc3 (transient receptor potential cation channel, subfamily C, member 3)
- Stard5 (StAR related lipid transfer domain containing 5)
- Rnpep (arginyl aminopeptidase (aminopeptidase B))
- Xkr6 (XK related 6)
- Samd4 (sterile alpha motif domain containing 4)
- Tmtc1 (transmembrane and tetratricopeptide repeat containing 1)
- Rnf152 (ring finger protein 152)
- Gm28905 (predicted gene 28905)

Down-regulated or lower (47):
Eef1a2, Arnt2, Grid2, Ralyl, Epha6, Iqsec1, Map1a, Upp2, Hycc2, Shank1, mt-Atp6, mt-Co3, Plppr4, Ncoa1, Ube2ql1, Fbxw7, Camk1d, Arhgap21, Auts2, mt-Nd3, Rimbp2, Gria1, Sorbs2, Rps26, Rpl35rt,
Cacna1b, Reep5, mt-Nd5, Ncdn, Rapgef5, Astn1, mt-Nd4, Gpr158, Fam171b, Tsc22d1, mt-Cytb, Pea15a, Caln1, Serp2, Itm2b, Rplp0, Nedd4, Rims2, Mctp1, Srgap3, Snx10, Ptprn
